GO term: glycosaminoglycan metabolic process
Species: Canis lupus familiaris
Database: Gene Ontology annotations
Description: The chemical reactions and pathways involving glycosaminoglycans, any of a group of linear polysaccharides composed of repeating disaccharide units.
Identifier: GO:0030203
Synonyms: glycosaminoglycan metabolism
Parent terms: is a aminoglycan metabolic process
Child terms with annotated genes: peptidoglycan metabolic process (4); glycosaminoglycan biosynthetic process (16); glycosaminoglycan catabolic process (18); hyaluronan metabolic process (25)
Aspect: biological process
Evidence codes: IBA biological aspect of ancestor; IEA electronic annotation; ISS sequence or structural similarity

Genes annotated directly (4):
- GNS (glucosamine (N-acetyl)-6-sulfatase): involved in, IEA
- CLN6 (CLN6 transmembrane ER protein): involved in, ISS; IEA
- HEXB (hexosaminidase subunit beta): involved in, IBA; IEA
- HEXA (hexosaminidase subunit alpha): involved in, IBA; IEA

Further genes annotated to more specific terms (38):
- ABCC5 (ATP binding cassette subfamily C member 5)
- B3GALT6 (beta-1,3-galactosyltransferase 6)
- B3GAT3 (beta-1,3-glucuronyltransferase 3)
- B4GALT7 (beta-1,4-galactosyltransferase 7)
- CEMIP2 (cell migration inducing hyaluronidase 2)
- EXT1 (exostosin glycosyltransferase 1)
- GUSB (glucuronidase beta)
- HAS1 (hyaluronan synthase 1)
- HAS2 (hyaluronan synthase 2)
- HAS3 (hyaluronan synthase 3)
- HMMR (hyaluronan mediated motility receptor)
- HS3ST1 (heparan sulfate-glucosamine 3-sulfotransferase 1)
- HS3ST3A1 (heparan sulfate-glucosamine 3-sulfotransferase 3A1)
- HYAL1 (hyaluronidase 1)
- HYAL4 (hyaluronidase 4)
- HYAL6 (hyaluronidase 6)
- IL1B (interleukin 1 beta)
- ITIH1 (inter-alpha-trypsin inhibitor heavy chain 1)
- ITIH2 (inter-alpha-trypsin inhibitor heavy chain 2)
- ITIH3 (inter-alpha-trypsin inhibitor heavy chain 3)
- ITIH4 (inter-alpha-trypsin inhibitor heavy chain 4)
- ITIH5 (inter-alpha-trypsin inhibitor heavy chain 5)
- LOC102154212 (inter-alpha-trypsin inhibitor heavy chain H1-like)
- LOC489516 (heparan sulfate glucosamine 3-O-sulfotransferase 3B1)
- LYG1 (lysozyme g1)
- LYG2 (lysozyme g2)
- LYVE1 (lymphatic vessel endothelial hyaluronan receptor 1)
- PGLYRP1 (peptidoglycan recognition protein 1)
- PGLYRP2 (peptidoglycan recognition protein 2)
- PXYLP1 (2-phosphoxylose phosphatase 1)
- SGSH (N-sulfoglucosamine sulfohydrolase)
- SLC9A1 (solute carrier family 9 member A1)
- SPAM1 (sperm adhesion molecule 1)
- STAB2 (stabilin 2)
- TGDS (TDP-glucose 4,6-dehydratase)
- TGFB1 (transforming growth factor beta 1)
- TNFAIP6 (TNF alpha induced protein 6)
- UGDH (UDP-glucose 6-dehydrogenase)
